# Central Centrifugal Cicatricial Alopecia

Organism: Homo sapiens
Source: Rat Genome Database disease ontology annotations
Evidence codes: IAGP association of genotype and phenotype

Central centrifugal cicatricial alopecia (CCCA) is the most common type of primary scarring alopecia affecting women of African ancestry, with an estimated prevalence of 2.7 to 5.6%. It may be triggered by hair-grooming habits; however, familial occurrence has been reported. Mean age at presentation is 36 years. The first sign is often unexplained hair breakage, followed by hair thinning, primarily involving the vertex scalp and progressing centrifugally. Histopathologic examination shows varying degrees of lymphocytic inflammation, follicular degeneration, and fibrosis. (OMIM)

Genes annotated directly (1):
- PADI3 (peptidyl arginine deiminase 3): IAGP from ClinVar PMID:25741868; IAGP from ClinVar PMID:30763140

Identifier: DOID:9007442
Synonyms: CCCA
Parent terms: is a alopecia
